Set: Valve Interstitial Cell (id:616)
Species: Homo sapiens
Database: Enrichr library HuBMAP ASCT plus B augmented w RNAseq Coexpression
Set type: marker genes of a cell type
Resource: https://hubmapconsortium.github.io/ccf-asct-reporter/

Genes (100):
A2M, ABCA8, ACTA2, ACVRL1, ADAM33, ADAMTS2, ADAMTS5, ADGRL4, ANGPTL2, AQP1, BGN, C1QTNF5, C1R, C1S, CCDC80, CDH11, CLEC14A, CLEC3B, COL14A1, COL15A1, COL16A1, COL1A2, COL3A1, COL5A3, COL6A3,
COX7A1, CRYAB, CXCL12, CYBRD1, CYGB, DAAM2, DAB2, DCN, DPT, EFEMP2, ELN, EMILIN1, FAM114A1, FAP, FIBIN, FMOD, FNDC1, FSTL1, GALNT15, GSN, HSPB2, HSPB6, HSPB7, HTRA1, IGFBP5,
IGFBP7, ISLR, LAMA2, LAMA4, LDB2, LMOD1, LPAR1, LRP1, LUM, MEDAG, MFAP4, MMP2, MRGPRF, MXRA5, MYL9, MYLK, NID1, OLFML2B, OLFML3, PAMR1, PDGFRA, PDGFRB, PLAC9, PLPP3, PLSCR4,
PODN, POSTN, PRRX1, RASL12, RHOJ, RIN2, SEC16B, SEMA5A, SERPING1, SGCD, SHROOM4, SLIT3, SOD3, SPARC, SPARCL1, SRPX2, SSPN, SVEP1, SYNPO2, TEK, THBS2, TIMP3, TNS1, TNS2, VWF
